Organism: Homo sapiens
Source: Gene Ontology annotations
Aspect: cellular component
Evidence codes: IDA direct assay; ISS sequence or structural similarity; TAS traceable author statement

Genes annotated directly (5):
- ANK2 (ankyrin 2): located in, ISS
- ATP1A1 (ATPase Na+/K+ transporting subunit alpha 1): located in, ISS (part of retinal rod cell; part of plasma membrane) PMID:26373354
- ATP1A3 (ATPase Na+/K+ transporting subunit alpha 3): located in, ISS (part of retinal rod cell; part of plasma membrane) PMID:26373354
- RDH12 (retinol dehydrogenase 12): located in, TAS
- RHO (rhodopsin): located in, IDA PMID:19934218

GO term: photoreceptor inner segment membrane
The membrane surrounding the inner segment of a vertebrate photoreceptor. The photoreceptor inner segment contains mitochondria, ribosomes and membranes where opsin molecules are assembled and passed to be part of the outer segment discs.
Identifier: GO:0060342
Parent terms: is a plasma membrane region; part of photoreceptor inner segment
